Hypohidrotic ectodermal dysplasia-immunodeficiency-osteopetrosis-lymphedema syndrome
Homo sapiens, Orphanet rare diseases and associated genes

This syndrome is characterized by severe immunodeficiency, osteopetrosis, lymphedema and anhidrotic ectodermal dysplasia.

Identifier: ORPHA:69088
Parent terms: is a Osteopetrosis and related disorders; is a Ectodermal dysplasia syndrome; is a Disorder with multisystemic involvement and primary lymphedema; is a Rare immune disease with inflammatory bowel disease; is a Syndrome with combined immunodeficiency

Associated genes (1):
- IKBKG (inhibitor of nuclear factor kappa B kinase regulatory subunit gamma): disease-causing germline mutation(s)
